# A2780

Organism: Homo sapiens
Source: Harmonizome dataset CCLE Cell Line Gene Expression Profiles
Set type: cell line
Association: gene-cell line associations by differential expression of gene across cell lines
Measurement: gene expression by microarray

Human ovarian carcinoma cell line. (BRENDA Tissue and Enzyme Source Ontology, BTO_0002549)

High expression (392):
VMO1, ARHGAP28, CLDN17, ARMC9, IL1RAPL2, CCND2, ACTN3, DMD, DNM3OS, DLX2, PI15, CXXC4, ZPLD1, RSU1, DACT3, HOXC9, GLT8D2, ZNF398, RPA4, HOXC8, TIGD2, SSB, DLX6, LMNB1, BRWD3,
SHOX2, DNM3, LHX8, MMP10, PTH2, GRIK1, FIBIN, SCN9A, D21S2088E, MEOX2, ZFP64, ANO3, PCM1, FERMT2, CARD16, CFH, CUBN, FBXL19, BDP1, TEX15, KLF14, FAM171B, SALL4, CBX8, NAALAD2,
SKIDA1, POC1B, HACE1, CFHR2, SIX4, TNMD, PIP5K1A, CPA2, TBX2, SPRY2, CCDC8, PAX2, HGF, TLX3, POU1F1, ZSWIM2, OLFM3, TRPC4, ZNF786, ITPRIPL1, TPR, FUS, ELFN1, RGS2, RTN2,
DHX9, FAM110D, HAT1, FZD2, SLC5A12, SPRY1, IFNG, NRK, GRIA4, LIN28A, VCL, XIRP2, CCDC178, HOXC6, PABPC4L, CARTPT, NUP133, SLIT2-IT1, WDR75, OR5AK4P, GLRX2, CPNE8, ZNF770, SH3BGR, RANBP17,
ASXL3, BATF2, STX18, AHCTF1, LRRTM4, SCN7A, CCR1, GREB1L, MAP2K6, CBLN2, BCL9, SERPING1, NR6A1, STIP1, PEX14, ALX1, CER1, SIX1, MOV10, ZIC4, DLX1, MDGA2, FGF20, ONECUT1, SNX16,
PSAT1, ZC3HAV1L, TIGAR, ZIC1, GRIN3A, GPRIN3, H1-3, FGFBP3, HSPA4, SLF2, PHF23, CACNA2D1, DMC1, ARL13B, MIR1915HG, MEST, ABI2, PYGM, B3GALT1, TIMM17A, GABRB1, DIXDC1, TP53BP1, RTBDN, DDR2,
SUPT16H, NSUN3, ZSCAN10, DYNC2H1, PRTG, IWS1, LIN28B, SNRPD3, POLR1A, MLLT10, CDC73, BCORL1, EPHA3, KERA, FGF10, DLX5, TSPAN6, LOC100289092, MSX1, CA14, ZDHHC21, ZNF496, SPAG7, PGAM5, NME4,
PUS3, WIF1, GSTCD, RGS1, RBM27, AFF4, TET2, ZFHX3, TMEM121, NUCKS1, EIF4E, TAF6L, PIGC, ZMYM3, ROCK1, ERF, USH2A, ZC3H15, UTS2B, DDX3X, TRMT1L, PRKG1, EPOR, SMARCAL1, MAB21L1,
PARP11, GTF2A1, IGF2BP1, PRMT6, CDH9, UBE2L6, DIMT1, NTS, ZNF718, DEDD, METTL13, PLCXD1, USP51, PBX3, THRAP3, RCOR2, EXOSC2, C1orf54, HEATR1, MAB21L2, TWIST1, ZNF467, RBPMS2, NOX4, CALCRL,
PRR19, GAMT, CDK1, MBL2, GCG, CYSLTR2, SPRED1, LIPA, UNC13A, GNG8, STYX, MLF1, WDR18, ENO3, PHF5A, ACOT12, LOC100505727, NAA35, MED6, DBP, PMPCA, CDH10, EPHA7, MAP3K12, LIN9,
EXOSC3, IPO11, SLC8A1, RSPH9, DLG1, APC2, HDAC1, CA11, MPP2, KRT222, EXOSC8, ARMCX5-GPRASP2, CPT1C, NDNF, ANK3, DCAF6, RSPO2, SPATA6, OLFML1, FUNDC1, NDUFV3, HMGA2, NUDT5, QPCTL, HNRNPD,
SIKE1, ZNF425, CLDN8, NRXN1, RERGL, ZNF37A, SUMO1, MEIS2, PPWD1, ATL2, TBCE, JAM3, SAXO6, IL26, DCDC1, FZD8, PPA2, LINC02381, TRUB1, TARS2, GNPNAT1, PSMB5, API5, KBTBD4, ZBTB37,
POU2F1, DEPDC4, PHOX2B, MEIS3, NR2F6, SLC17A6, ZCCHC10, PCDH10, KHDRBS1, BCAS3, HBQ1, UBE3A, CBX5, DSC1, NR2F1, TSEN15, RFXANK, CCT7, BMPR1A, CHM, HSPA8, HNRNPH1, SAE1, SLC30A8, GART,
CPED1, MMP3, NOVA1, SRSF3, FGF11, AQR, GPM6A, SHC1, GSG1, ID4, LRRC4B, SNRPF, METTL3, TIMM23, WNK3, MED11, BOC, AKIRIN1, FOXN4, CBS, SS18, LOC100129917, HNRNPDL, KRTAP7-1, EMP1,
PPP1R1C, CACYBP, UROS, SYT5, AFG2A, CIB2, PSMD1, RASL10A, ZC3HC1, TET1, SLC7A2, PRRT2, PWP2, TYW3, PDGFRL, ZBTB39, ZNF695, SLITRK3, CACNG7, EIF4ENIF1, METTL9, ZNF239, RAB39A, L1TD1, SIX6,
DTL, LDB1, GPR84, MED28, NIF3L1, CHD1L, NOLC1, ZFP69B, HPSE2, EXOSC9, ELOVL3, EBF2, TLR3, SHISA3, SPRED2, NEBL, ESRRG

Low expression (176):
DENND11, PPP3CA-DT, IFNGR1, PLEKHM1, ZBTB18, LINC01554, KCNA5, MAP3K13, PYCR1, COG6, DEFB125, ZNF677, HECA, SYNJ1, PNPLA8, SNX19, MFSD6, ERVW-1, PUS7L, PPP3CA, CABP2, DAAM1, NCOA7, OSTF1, SLC36A4,
RNF141, CCDC28A, PCGF5, AFTPH, TVP23A, SPRYD3, TEX29, OTUD1, CDH22, EPM2AIP1, RNF148, DQX1, KIF13B, DCAF4, ZNF512, SEC22A, WDTC1, ARID1B, TAOK3, EN2, IFNK, AGPAT3, ARHGAP18, TAGLN2, PRSS22,
NAGK, EDDM3A, LMO2, SAT1, LOC100272217, PARP12, LOC100130458, LDAF1, MYO6, MED23, SNX29, ZMIZ2, CASP16P, ZNF594, IFNA8, XCL1, SC5D, ZNF585A, CA10, IGIP, ZSCAN16, HBB, TFAP2E, MYLIP, ACOT8,
IRAK4, AK9, SYN2, KNDC1, SESTD1, JUN, BTG1, CXCR5, SLAMF1, STAU1, PHF20L1, MAPDA, BTBD6, FOXP1, ANKRD13A, HEMGN, CHFR, COL27A1, ANKH, CRYBB2P1, CAST, AP1S2, ATG4A, PLEKHF2, ZNF544,
ATP8B5P, TMCO1, ENC1, ZNF747, HIVEP2, IAH1, HYLS1, TBX19, OR2J3, ASB4, CD55, ZC3H12C, ARRDC4, AHR, CSRP1, PCDHGA1, LAMP2, PODXL, LDAH, PCDHA3, LOC100507557, SLC25A53, YPEL3, FSCB, DAP,
LINC00526, GOLGA1, INGX, SNX11, HLA-A, LCMT2, ELL2, PRODH2, DAPK2, PALM2AKAP2, CRCT1, PLIN1, HOXA2, C6orf89, ZNF385B, KHDRBS3, PEX3, TULP4, NTN5, LYPLAL1, AFDN-DT, ZNF614, IL4, NR3C1, UGT2B17,
CTBS, LMBRD1, TRIM47, TCEAL8, CEP131, LYST, XG, CRYBA1, MEGF9, PCMT1, ACOXL, JAK1, LOC644135, IRF7, C17orf78, MB21D2, SPATS2L, TSPAN15, ZNF559, SMR3A, DHRS1, LTO1, PACS2, SSX3, ZNF649,
DOP1B
